regulation of DNA damage checkpoint
Arabidopsis thaliana, Gene Ontology annotations

Any process that modulates the frequency, rate or extent of a DNA damage checkpoint.

Identifier: GO:2000001
Parent terms: is a regulation of cellular response to stress; is a regulation of cell cycle checkpoint
Regulates: regulates DNA damage checkpoint signaling
Aspect: biological process
Evidence codes: IBA biological aspect of ancestor

Genes annotated directly (1):
- DRS1 (DROUGHT SENSITIVE 1): involved in, IBA
